RBMX (Homo sapiens): relations recorded in curated interaction databases

RBMX interacts with ACE2 (BioGRID) [PMID 36057605]; ACLY (BioGRID) [PMID 35831314]; ACTG1 (BioGRID) [PMID 35831314]; ADAR (IntAct/BioGRID) [PMID 22810585, 35831314]; AHSA1 (BioGRID) [PMID 26693507]; AIFM1 (BioGRID) [PMID 35831314]; AIMP2 (HPRD) [PMID 10913161]; ANLN (BioGRID) [PMID 31586073]; ANXA1 (IntAct) [PMID 23754495]; APOBEC3B (BioGRID) [PMID 34004371]; APOBEC3C (IntAct/BioGRID) [PMID 25416956, 32296183, 34133714]; APOBEC3D (BioGRID) [PMID 33961781]; ASXL1 (BioGRID) [PMID 36180891]; ASXL2 (BioGRID) [PMID 36180891]; ASXL3 (BioGRID) [PMID 36180891]; ATF1 (BioGRID) [PMID 21988832, 29884807, 35271311]; ATG101 (BioGRID) [PMID 35271311]; ATG13 (BioGRID) [PMID 35271311]; ATG16L1 (BioGRID) [PMID 30196744]; ATOH1 (BioGRID) [PMID 27542412]; AURKB (BioGRID) [PMID 31586073]; B2M (IntAct) [PMID 28169297]; BIRC3 (BioGRID) [PMID 30948266]; BMI1 (IntAct) [PMID 34316702]; BRD4 (BioGRID) [PMID 31239290].
RBMX interacts with BTF3 (BioGRID) [PMID 33644029]; BTRC (BioGRID) [PMID 36199071]; BZW1 (BioGRID) [PMID 35831314]; C1QBP (IntAct) [PMID 26184334]; CAND1 (IntAct/BioGRID) [PMID 21145461]; CAPZB (BioGRID) [PMID 35271311]; CASP8 (IntAct) [PMID 34591642]; CBX1 (IntAct/BioGRID) [PMID 20360068]; CCAT1 (BioGRID) [PMID 34431227]; CCDC33 (IntAct/BioGRID/HPRD) [PMID 16189514]; CCDC8 (BioGRID) [PMID 24711643]; CCNF (BioGRID) [PMID 36114006]; CDC42 (BioGRID) [PMID 31871319]; CDC5L (IntAct/BioGRID) [PMID 11101529, 20467437, 35831314]; CEBPG (BioGRID) [PMID 35831314]; CELF1 (BioGRID) [PMID 29395067]; CFTR (IntAct) [PMID 31324722, 36012204]; CHCHD1 (BioGRID) [PMID 32877691]; CHD3 (BioGRID) [PMID 28977666]; CHD4 (BioGRID) [PMID 28977666]; CHMP4C (BioGRID) [PMID 31586073]; CIC (BioGRID) [PMID 29844126]; CIRBP (IntAct/BioGRID/HPRD) [PMID 16189514, 25416956]; CIT (BioGRID) [PMID 31586073]; CLK1 (BioGRID) [PMID 26167880].
RBMX interacts with CLK3 (IntAct/BioGRID) [PMID 25416956]; CLTC (BioGRID) [PMID 35831314]; CMTM6 (IntAct/BioGRID) [PMID 32296183]; CMTR1 (BioGRID) [PMID 30320910]; CNBP (IntAct/BioGRID) [PMID 17353931]; CNNM3 (IntAct/BioGRID) [PMID 32296183]; COLGALT1 (BioGRID) [PMID 35831314]; COP1 (BioGRID) [PMID 37689310]; CPSF6 (BioGRID) [PMID 35271311]; CPSF7 (BioGRID) [PMID 35831314]; CRBN (BioGRID) [PMID 26990986]; CS (BioGRID) [PMID 32877691]; CSNK1A1 (BioGRID) [PMID 35831314]; CSNK2A1 (IntAct/BioGRID) [PMID 22113938]; CTBP1 (IntAct) [PMID 31041561]; CTNNB1 (BioGRID) [PMID 16230076]; CUL3 (IntAct/BioGRID) [PMID 21145461]; CUL4B (BioGRID) [PMID 28225217]; CUL7 (BioGRID) [PMID 24711643]; CUL9 (BioGRID) [PMID 35505093]; CWC15 (BioGRID) [PMID 35831314]; CYLD (BioGRID) [PMID 27591049]; DARS1 (HPRD) [PMID 10913161]; DCPS (BioGRID) [PMID 29478914]; DDRGK1 (BioGRID) [PMID 32807901].
RBMX interacts with DDX17 (BioGRID) [PMID 35271311]; DDX21 (BioGRID) [PMID 35271311]; DDX23 (BioGRID) [PMID 34079125]; DDX41 (IntAct) [PMID 25920683]; DDX5 (BioGRID) [PMID 22939629, 35271311, 35831314]; DDX6 (IntAct) [PMID 26184334]; DHX15 (BioGRID) [PMID 22939629]; DHX30 (BioGRID) [PMID 32877691]; DHX36 (BioGRID) [PMID 26186194]; DHX40 (BioGRID) [PMID 34079125]; DHX8 (BioGRID) [PMID 34079125]; DHX9 (BioGRID) [PMID 35271311]; DICER1 (IntAct) [PMID 21858095]; DPP4 (BioGRID) [PMID 34709727]; DTX2 (BioGRID) [PMID 35198878]; DTX3 (BioGRID) [PMID 33403043]; DUSP14 (BioGRID) [PMID 28675297]; DYNC1H1 (BioGRID) [PMID 35831314]; ECT2 (BioGRID) [PMID 31586073]; EED (BioGRID) [PMID 24457600]; EEF1A1 (BioGRID) [PMID 22939629]; EFTUD2 (BioGRID) [PMID 28515276]; EIF4A3 (BioGRID) [PMID 22939629, 23084401]; EIF4B (BioGRID) [PMID 29228324, 35831314]; ELAVL1 (BioGRID) [PMID 35271311].
RBMX interacts with ELAVL2 (IntAct/BioGRID) [PMID 26186194, 28514442, 33961781]; EMC9 (BioGRID) [PMID 35271311]; ENY2 (BioGRID) [PMID 35271311]; EP300 (BioGRID) [PMID 33742100]; EPB41L2 (BioGRID) [PMID 35831314]; EPRS1 (HPRD) [PMID 10913161]; ERCC6 (BioGRID) [PMID 32355176]; ERH (IntAct/BioGRID) [PMID 20360068]; ERO1A (BioGRID) [PMID 36316968]; ESR1 (IntAct/BioGRID) [PMID 21182205]; ESR2 (IntAct) [PMID 25604459]; EWSR1 (BioGRID) [PMID 29884807]; EZH2 (BioGRID) [PMID 36517590]; FAM120A (IntAct/BioGRID) [PMID 26186194, 28514442, 35271311]; FANCD2 (BioGRID) [PMID 31180492]; FASTKD2 (BioGRID) [PMID 26186194, 33961781]; FASTKD3 (BioGRID) [PMID 32877691]; FBXO6 (BioGRID) [PMID 22268729]; FBXW11 (BioGRID) [PMID 25515538]; FBXW7 (BioGRID) [PMID 33658012]; FGFR3 (IntAct) [PMID 34591642]; FMR1 (IntAct) [PMID 31413325]; FN1 (BioGRID) [PMID 19738201]; FNDC3A (BioGRID) [PMID 32963011]; FOLR1 (BioGRID) [PMID 34185411].
RBMX interacts with FOXA1 (BioGRID) [PMID 30572598]; FOXC1 (BioGRID) [PMID 34551306]; FOXL2 (IntAct/BioGRID) [PMID 25609649]; FOXM1 (IntAct/BioGRID) [PMID 25609649]; FOXS1 (IntAct/BioGRID) [PMID 25609649]; FUS (IntAct/BioGRID) [PMID 21988832, 27460707, 29884807, 35271311]; FXR2 (IntAct/BioGRID/HPRD) [PMID 16189514]; FZR1 (BioGRID) [PMID 33306668]; G3BP1 (IntAct) [PMID 34901782]; G3BP2 (IntAct) [PMID 34901782]; GCN1 (BioGRID) [PMID 35831314]; GFM2 (BioGRID) [PMID 32877691]; GID8 (BioGRID) [PMID 26186194]; GNPDA1 (HPRD) [PMID 16189514]; GRSF1 (BioGRID) [PMID 32877691]; GSTP1 (IntAct/BioGRID) [PMID 26496610]; H1-4 (BioGRID) [PMID 35831314]; H4C1 (BioGRID) [PMID 30804502]; H4C11 (BioGRID) [PMID 30804502]; H4C12 (BioGRID) [PMID 30804502]; H4C13 (BioGRID) [PMID 30804502]; H4C14 (BioGRID) [PMID 30804502]; H4C15 (BioGRID) [PMID 30804502]; H4C16 (BioGRID) [PMID 30804502]; H4C2 (BioGRID) [PMID 30804502].
RBMX interacts with H4C3 (BioGRID) [PMID 30804502]; H4C4 (BioGRID) [PMID 30804502]; H4C5 (BioGRID) [PMID 30804502]; H4C6 (BioGRID) [PMID 30804502]; H4C8 (BioGRID) [PMID 30804502]; H4C9 (BioGRID) [PMID 30804502]; HDAC5 (BioGRID) [PMID 21081666]; HDGF (BioGRID) [PMID 21907836]; HDLBP (BioGRID) [PMID 36244648]; HEXIM1 (BioGRID) [PMID 29845934]; HINT2 (BioGRID) [PMID 32877691]; HMGB1 (IntAct/BioGRID) [PMID 29721183]; HNRNPA0 (BioGRID) [PMID 22939629, 34133714, 35271311]; HNRNPA1 (IntAct/BioGRID) [PMID 17643375, 22446626, 26496610, 34079125, 35271311]; HNRNPA2B1 (BioGRID) [PMID 35271311]; HNRNPA3 (BioGRID) [PMID 35271311]; HNRNPAB (BioGRID) [PMID 35271311]; HNRNPC (BioGRID) [PMID 22939629, 35271311]; HNRNPD (BioGRID) [PMID 22939629, 26318153, 35271311]; HNRNPDL (BioGRID) [PMID 35271311]; HNRNPF (BioGRID) [PMID 22939629]; HNRNPH1 (IntAct/BioGRID) [PMID 22939629, 26184334]; HNRNPH2 (IntAct/BioGRID) [PMID 26496610]; HNRNPK (IntAct/BioGRID/HPRD) [PMID 10749975, 16189514, 21516116, 22365833, 22939629, 25416956 and 2 more]; HNRNPL (BioGRID) [PMID 35271311].
RBMX interacts with HNRNPM (BioGRID) [PMID 22939629, 35271311]; HNRNPR (BioGRID) [PMID 22939629, 34133714, 35271311]; HNRNPUL1 (BioGRID) [PMID 22939629]; HPD (IntAct/BioGRID) [PMID 26186194, 28514442, 33961781]; HSF1 (BioGRID) [PMID 36339263]; HSP90AA1 (HPRD) [PMID 10913161]; HSPA1A (BioGRID) [PMID 32687490]; HSPA1B (BioGRID) [PMID 32687490]; HSPA4 (BioGRID) [PMID 35831314]; HSPA4L (BioGRID) [PMID 35831314]; HSPA7 (BioGRID) [PMID 32687490]; HSPA8 (BioGRID) [PMID 32687490, 35831314]; IFIT3 (IntAct/BioGRID) [PMID 21642987]; IGF2BP3 (BioGRID) [PMID 35031058]; IKZF1 (BioGRID) [PMID 35583604]; IKZF3 (BioGRID) [PMID 35583604]; IL7R (BioGRID) [PMID 23151878]; ILF2 (BioGRID) [PMID 35271311, 35831314]; ILF3 (BioGRID) [PMID 35831314]; IPO9 (BioGRID) [PMID 35831314]; ITFG1 (BioGRID) [PMID 25437307]; ITGA4 (BioGRID) [PMID 22623428]; ITSN2 (BioGRID) [PMID 22558309]; IVNS1ABP (BioGRID) [PMID 23825951]; JAK2 (IntAct/BioGRID) [PMID 21988832].
RBMX interacts with JUN (IntAct) [PMID 25609649]; KAT6A (BioGRID) [PMID 36180891]; KHDRBS1 (IntAct/BioGRID) [PMID 21988832, 31413325, 35271311]; KHDRBS2 (IntAct/BioGRID/HPRD) [PMID 16189514, 17643375, 25416956, 27107012, 32296183, 34133714]; KHDRBS3 (IntAct/BioGRID) [PMID 16189514, 32296183, 34133714]; KIF14 (BioGRID) [PMID 31586073]; KIF20A (BioGRID) [PMID 31586073]; KIF23 (BioGRID) [PMID 31586073]; KLC1 (BioGRID) [PMID 35831314]; KLC2 (BioGRID) [PMID 35831314]; KRT18 (BioGRID) [PMID 35831314]; L1TD1 (IntAct) [PMID 25702638]; LARP1 (BioGRID) [PMID 35831314]; LARP7 (BioGRID) [PMID 29845934]; LARS1 (HPRD) [PMID 10913161]; LCK (IntAct/BioGRID) [PMID 31980649]; LIG1 (BioGRID) [PMID 35831314]; LIN28A (IntAct) [PMID 34816099]; LINC01232 (BioGRID) [PMID 32814086]; LMNA (BioGRID) [PMID 32344865]; LNX1 (IntAct/BioGRID/HPRD) [PMID 16189514, 32296183]; LOXL2 (BioGRID) [PMID 31409639]; LRPPRC (BioGRID) [PMID 32877691]; LSM14B (IntAct) [PMID 26184334]; LUZP4 (BioGRID) [PMID 25662211].
RBMX interacts with MACROH2A1 (BioGRID) [PMID 28242625]; MAGOH (BioGRID) [PMID 23084401]; MAGOHB (IntAct/BioGRID) [PMID 25416956]; MALAT1 (BioGRID) [PMID 28973437]; MALSU1 (IntAct/BioGRID) [PMID 26186194, 28514442, 33961781]; MAP1LC3A (IntAct) [PMID 20562859]; MAP1LC3B (IntAct/BioGRID) [PMID 20562859, 31006538]; MAPT (IntAct) [PMID 26269332, 35063084]; MARS1 (HPRD) [PMID 10913161]; MATR3 (IntAct/BioGRID) [PMID 26496610, 29511296, 35271311]; MCAT (BioGRID) [PMID 26186194, 33961781]; MCM2 (BioGRID) [PMID 25963833]; MCM3 (BioGRID) [PMID 35831314]; MCM5 (BioGRID) [PMID 25963833, 35831314]; MDH2 (BioGRID) [PMID 32877691]; MEN1 (BioGRID) [PMID 35850772]; MEPCE (BioGRID) [PMID 17643375, 29845934]; METTL14 (IntAct/BioGRID) [PMID 29507755]; METTL15 (BioGRID) [PMID 32877691]; METTL17 (BioGRID) [PMID 32877691]; MMGT1 (BioGRID) [PMID 27342126]; MRPL11 (BioGRID) [PMID 32877691]; MRPS12 (BioGRID) [PMID 32877691]; MRPS26 (BioGRID) [PMID 32877691]; MRRF (BioGRID) [PMID 32877691].
RBMX interacts with MSN (BioGRID) [PMID 35831314]; MTERF3 (IntAct/BioGRID) [PMID 26186194, 28514442, 32877691, 33961781]; MTF1 (BioGRID) [PMID 28416769]; MTIF3 (BioGRID) [PMID 32877691]; MTRES1 (BioGRID) [PMID 32877691]; MTRF1 (BioGRID) [PMID 32877691]; MTRFR (BioGRID) [PMID 32877691]; MYC (BioGRID) [PMID 29467282, 35013218, 36424410]; MYCN (BioGRID) [PMID 35013218]; MYO6 (IntAct/BioGRID) [PMID 29467281]; MYPOP (IntAct/BioGRID) [PMID 32296183]; NABP1 (IntAct/BioGRID) [PMID 25416956, 32296183]; NBEAL2 (IntAct) [PMID 29187380]; NBR1 (BioGRID) [PMID 33545068]; NCBP1 (IntAct) [PMID 32960270]; NCBP2 (IntAct) [PMID 32960270]; NCBP3 (IntAct) [PMID 32960270]; NCOA5 (IntAct/BioGRID) [PMID 26186194, 28514442, 33961781]; NEIL3 (BioGRID) [PMID 35031058]; NFE2L2 (IntAct/BioGRID) [PMID 21988832]; NFKB1 (IntAct) [PMID 25609649]; NFX1 (BioGRID) [PMID 31059266]; NGRN (IntAct/BioGRID) [PMID 26186194, 28514442, 32877691, 33961781]; NIF3L1 (IntAct/BioGRID) [PMID 26186194, 28514442, 33961781]; NKX2-1 (BioGRID) [PMID 28192407].
RBMX interacts with NR2C2 (BioGRID) [PMID 30463901]; NR2F6 (IntAct) [PMID 20195357]; NREP (BioGRID) [PMID 25336651]; NTMT1 (IntAct/BioGRID) [PMID 30021884]; NTRK1 (BioGRID) [PMID 25921289]; NUCKS1 (BioGRID) [PMID 22939629]; NUDCD2 (BioGRID) [PMID 32665550]; NUDT21 (BioGRID) [PMID 35831314]; NUP43 (BioGRID) [PMID 37689310]; NUPR1 (BioGRID) [PMID 32780723]; NXF1 (BioGRID) [PMID 22939629, 34133714]; NYX (IntAct/BioGRID) [PMID 32296183]; OBSL1 (BioGRID) [PMID 24711643]; OGA (BioGRID) [PMID 35831314]; OGT (BioGRID) [PMID 32994395]; OSBP (BioGRID) [PMID 35831314]; P3H2 (IntAct/BioGRID) [PMID 26186194, 28514442, 33961781]; PABPC1 (BioGRID) [PMID 29395067]; PACSIN1 (IntAct) [PMID 31413325]; PAGE4 (BioGRID) [PMID 32698014]; PAIP1 (BioGRID) [PMID 26186194]; PAIP2 (BioGRID) [PMID 29395067]; PAN2 (BioGRID) [PMID 23398456]; PARP1 (BioGRID) [PMID 35013556]; PBK (BioGRID) [PMID 35831314].
RBMX interacts with PCBP2 (BioGRID) [PMID 34133714]; PCDHB14 (IntAct/BioGRID) [PMID 30886144, 32296183]; PDHA1 (BioGRID) [PMID 35831314]; PDHB (BioGRID) [PMID 35831314]; PDZD8 (BioGRID) [PMID 35271311]; PHB1 (BioGRID) [PMID 27025967]; PHGDH (BioGRID) [PMID 36147463]; PINK1 (BioGRID) [PMID 31300519]; PIP4K2C (BioGRID) [PMID 35831314]; PLEKHA4 (BioGRID) [PMID 31091453]; PLOD2 (BioGRID) [PMID 35831314]; PLRG1 (BioGRID) [PMID 35831314]; PLS3 (BioGRID) [PMID 35831314]; PMPCA (BioGRID) [PMID 32877691]; PPIH (BioGRID) [PMID 35831314]; PPM1A (BioGRID) [PMID 35831314]; PPP1CA (BioGRID) [PMID 35831314]; PPP1CB (IntAct/BioGRID) [PMID 26496610, 35831314]; PPP1CC (IntAct/BioGRID) [PMID 26496610]; PPP1R7 (BioGRID) [PMID 35831314]; PPP2R1A (BioGRID) [PMID 23443559]; PPP3CA (BioGRID) [PMID 35831314]; PRC1 (BioGRID) [PMID 31586073]; PRKDC (BioGRID) [PMID 35831314]; PRKN (BioGRID) [PMID 35256949, 35509820].
RBMX interacts with PRMT1 (BioGRID) [PMID 34728620, 35271311]; PRPF19 (BioGRID) [PMID 35831314]; PRPF31 (IntAct/BioGRID) [PMID 25910212, 32296183, 34133714]; PRR3 (IntAct/BioGRID) [PMID 25416956, 32296183, 34133714]; PRRC2A (BioGRID) [PMID 29395067]; PSME1 (BioGRID) [PMID 35831314]; PSMF1 (BioGRID/HPRD) [PMID 16189514]; PTCD1 (IntAct/BioGRID) [PMID 26186194, 28514442, 33961781]; PWARSN (BioGRID) [PMID 36316968]; QARS1 (HPRD) [PMID 10913161]; QKI (IntAct/BioGRID) [PMID 26186194, 28514442, 33961781]; RABGAP1 (BioGRID) [PMID 35831314]; RAC1 (BioGRID) [PMID 19961560]; RAC3 (BioGRID) [PMID 31871319]; RAD50 (BioGRID) [PMID 35831314]; RAF1 (BioGRID) [PMID 36244648]; RALY (BioGRID) [PMID 22939629, 26186194]; RAMAC (IntAct/BioGRID/HPRD) [PMID 16189514]; RARS1 (HPRD) [PMID 10913161]; RB1CC1 (IntAct/BioGRID) [PMID 20562859, 34226595]; RBM12B (IntAct/BioGRID) [PMID 30021884]; RBM14 (BioGRID) [PMID 22939629, 35271311]; RBM3 (IntAct/BioGRID) [PMID 25416956, 29892012, 32296183, 34133714]; RBM39 (BioGRID) [PMID 28302793, 35271311]; RBM45 (IntAct/BioGRID) [PMID 26186194, 26979993, 28514442, 33961781].
RBMX interacts with RBM7 (IntAct/BioGRID/HPRD) [PMID 16189514]; RBM8A (BioGRID) [PMID 22939629]; RBMY1A1 (IntAct/BioGRID) [PMID 25416956, 32296183]; RBMY1E (IntAct/BioGRID) [PMID 32296183]; RBMY1F (IntAct/BioGRID) [PMID 25416956, 32296183]; RBMY1J (IntAct/BioGRID) [PMID 25416956, 32296183]; RBX1 (BioGRID) [PMID 30349055]; RC3H1 (BioGRID) [PMID 23663784, 30209976]; RC3H2 (BioGRID) [PMID 23663784, 30209976]; RCHY1 (BioGRID) [PMID 34091597]; RDX (BioGRID) [PMID 35831314]; RECQL4 (BioGRID) [PMID 29229926]; REST (BioGRID) [PMID 27976729]; RHOBTB1 (BioGRID) [PMID 31871319]; RHOBTB2 (BioGRID) [PMID 31871319]; RHOG (BioGRID) [PMID 31871319]; RIOK1 (BioGRID) [PMID 21081503]; RND1 (BioGRID) [PMID 31871319]; RND2 (BioGRID) [PMID 31871319]; RND3 (BioGRID) [PMID 31871319]; RNF2 (BioGRID) [PMID 24457600]; RNF31 (BioGRID) [PMID 27545878]; RNPS1 (BioGRID) [PMID 24981860]; ROBO3 (BioGRID) [PMID 25416956]; RPL29 (IntAct) [PMID 26184334].
RBMX interacts with RPL31 (BioGRID) [PMID 22939629]; RPS28 (BioGRID) [PMID 22939629]; RPS3 (IntAct) [PMID 26184334]; RPS6KB1 (BioGRID) [PMID 35831314]; RPSA (BioGRID) [PMID 22939629]; RRM2 (BioGRID) [PMID 22939629]; SAFB (BioGRID) [PMID 22939629, 35271311]; SAFB2 (BioGRID) [PMID 26186194, 35271311]; SCARNA22 (BioGRID) [PMID 22751105]; SEC23IP (BioGRID) [PMID 35831314]; SF1 (BioGRID) [PMID 34133714]; SF3A1 (BioGRID) [PMID 22939629]; SF3A2 (IntAct/BioGRID) [PMID 17332742]; SF3B1 (BioGRID) [PMID 22939629, 35831314]; SF3B2 (BioGRID) [PMID 22939629, 35831314]; SF3B3 (BioGRID) [PMID 22939629]; SF3B4 (BioGRID) [PMID 22939629, 35831314]; SF3B6 (BioGRID) [PMID 22939629]; SFN (BioGRID) [PMID 35831314]; SFPQ (BioGRID) [PMID 35831314]; SIRT7 (BioGRID) [PMID 22586326]; SLK (BioGRID) [PMID 35831314]; SLX4 (BioGRID) [PMID 37071664]; SMS (BioGRID) [PMID 35831314]; SNAI1 (BioGRID) [PMID 29331416].
RBMX interacts with SNRNP40 (BioGRID) [PMID 37689310]; SNRNP70 (IntAct/BioGRID) [PMID 28514442, 29802200]; SNRPA (IntAct/BioGRID) [PMID 25416956, 35271311, 35831314]; SNRPA1 (BioGRID) [PMID 35831314]; SNRPB (BioGRID) [PMID 35271311]; SNRPC (BioGRID) [PMID 35271311]; SNRPD1 (BioGRID) [PMID 35831314]; SNRPD2 (BioGRID) [PMID 35831314]; SNRPD3 (IntAct/BioGRID) [PMID 26184334, 35831314]; SNW1 (IntAct/BioGRID) [PMID 20467437]; SOCS3 (BioGRID) [PMID 21988832]; SORBS3 (IntAct/BioGRID/HPRD) [PMID 16189514]; SPICE1 (IntAct/BioGRID) [PMID 26638075]; SREK1 (BioGRID/HPRD) [PMID 14559993]; SRPK2 (BioGRID) [PMID 26167880]; SRPK3 (IntAct/BioGRID) [PMID 23602568]; SRRM1 (BioGRID) [PMID 16159877, 35831314]; SRRM2 (BioGRID) [PMID 16159877, 22939629]; SRSF1 (BioGRID) [PMID 35831314]; SRSF10 (BioGRID) [PMID 24981860]; SRSF2 (BioGRID) [PMID 35831314]; SRSF3 (IntAct/BioGRID) [PMID 32296183, 34133714, 35831314]; SRSF4 (BioGRID) [PMID 21723381]; SRSF6 (BioGRID) [PMID 24981860]; SRSF9 (IntAct/DIP/BioGRID) [PMID 21399644, 32296183, 35271311, 35831314].
RBMX interacts with SSRP1 (BioGRID) [PMID 35271311]; ST13 (BioGRID) [PMID 35831314]; STAT5A (IntAct/BioGRID) [PMID 21988832]; STAU1 (BioGRID) [PMID 23125841, 30948266]; STIP1 (BioGRID) [PMID 33239621]; TACO1 (BioGRID) [PMID 32877691]; TAF15 (BioGRID) [PMID 35271311]; TARDBP (IntAct/BioGRID) [PMID 20020773, 32814053]; TBRG4 (BioGRID) [PMID 32877691]; TBX3 (BioGRID) [PMID 27684187]; TFG (BioGRID) [PMID 35831314]; THRAP3 (BioGRID) [PMID 35271311]; THSD7A (IntAct/BioGRID) [PMID 30021884]; TLR9 (IntAct/BioGRID) [PMID 30021884]; TNIP2 (BioGRID) [PMID 27609421]; TNPO1 (IntAct) [PMID 27107014]; TOP1 (BioGRID) [PMID 35271311]; TOP2A (BioGRID) [PMID 35831314]; TRA2A (BioGRID) [PMID 24981860]; TRA2B (IntAct/DIP/BioGRID/HPRD) [PMID 10749975, 12165565, 21399644, 22365833, 24981860, 32296183 and 1 more]; TRIM11 (BioGRID) [PMID 34767673]; TRIM24 (BioGRID) [PMID 35803934]; TRIM25 (IntAct/BioGRID) [PMID 22810585, 29117863]; TRIM28 (BioGRID) [PMID 32068487]; TRIM31 (BioGRID) [PMID 34650049].
RBMX interacts with TRIM33 (BioGRID) [PMID 35831314]; TRIM37 (BioGRID) [PMID 32908313]; TRIM67 (BioGRID) [PMID 36215168]; TRUB2 (IntAct/BioGRID) [PMID 26186194, 28514442, 32877691, 33961781]; TSFM (BioGRID) [PMID 32877691]; TUBA1A (IntAct) [PMID 27291054]; TUBB3 (IntAct) [PMID 27291054]; TUFM (BioGRID) [PMID 32877691]; TWNK (IntAct/BioGRID) [PMID 26186194, 28514442, 33961781]; TXNIP (BioGRID) [PMID 36316968]; U2AF2 (BioGRID) [PMID 26641092]; UBQLN2 (BioGRID) [PMID 30442662]; UCHL5 (BioGRID) [PMID 35831314]; UFL1 (BioGRID) [PMID 32807901]; UPF1 (BioGRID) [PMID 35831314]; USP45 (IntAct/BioGRID) [PMID 19615732, 25538220]; USP48 (BioGRID) [PMID 35831314]; USP5 (BioGRID) [PMID 35831314]; USP7 (BioGRID) [PMID 35831314]; VCAM1 (IntAct/BioGRID) [PMID 19738201, 22623428]; WARS1 (BioGRID) [PMID 35831314]; WDR5 (BioGRID) [PMID 33022573]; WWOX (BioGRID) [PMID 24550385]; WWP2 (BioGRID) [PMID 31048545]; XRN1 (BioGRID) [PMID 15231747].
RBMX interacts with XRN2 (BioGRID) [PMID 29395067]; YARS2 (IntAct/BioGRID) [PMID 26186194, 28514442, 33961781]; YBX1 (IntAct/BioGRID) [PMID 25497084, 35831314]; YLPM1 (BioGRID) [PMID 35271311]; YTHDC1 (IntAct/BioGRID) [PMID 26186194, 28514442, 33961781]; YWHAB (BioGRID) [PMID 35831314]; ZC3H18 (IntAct/BioGRID) [PMID 22939629, 29298432]; ZC3H7A (BioGRID) [PMID 30995489]; ZMYND8 (BioGRID) [PMID 25593309]; ZNF263 (BioGRID) [PMID 32051553]; ZNF330 (BioGRID) [PMID 34079125]; ZNF490 (IntAct/BioGRID) [PMID 20211142]; ZNF746 (BioGRID) [PMID 25315684]; ZRANB1 (BioGRID) [PMID 35944360].
RBMX is in a complex with ALYREF (CORUM) [PMID 11991638]; AQR (CORUM) [PMID 11991638]; BCAS2 (CORUM) [PMID 11101529]; BZW1 (CORUM) [PMID 11101529]; CACTIN (CORUM) [PMID 11991638]; CDC40 (CORUM) [PMID 11991638]; CDC5L (CORUM) [PMID 11101529, 11991638]; CRNKL1 (CORUM) [PMID 11991638]; CWC15 (CORUM) [PMID 11101529, 11991638]; CWC22 (CORUM) [PMID 11991638]; CWC27 (CORUM) [PMID 11991638]; DDX23 (CORUM) [PMID 11991638]; DDX41 (CORUM) [PMID 11991638]; DDX5 (CORUM) [PMID 11991638]; DHX35 (CORUM) [PMID 11991638]; DHX38 (CORUM) [PMID 11991638]; DHX8 (CORUM) [PMID 11991638]; DYNC1H1 (CORUM) [PMID 11101529]; EFTUD2 (CORUM) [PMID 11991638]; EIF4A3 (CORUM) [PMID 11991638]; ESS2 (CORUM) [PMID 11991638]; FRG1 (CORUM) [PMID 11991638]; GCN1 (CORUM) [PMID 11101529]; GPATCH1 (CORUM) [PMID 11991638]; HNRNPA1 (CORUM) [PMID 11991638].
RBMX is in a complex with HNRNPA2B1 (CORUM) [PMID 11991638]; HNRNPA3 (CORUM) [PMID 11991638]; HNRNPC (CORUM) [PMID 11991638]; HNRNPF (CORUM) [PMID 11991638]; HNRNPH1 (CORUM) [PMID 11991638]; HNRNPK (CORUM) [PMID 11991638]; HNRNPM (CORUM) [PMID 11991638]; HNRNPR (CORUM) [PMID 11991638]; HNRNPU (CORUM) [PMID 11991638]; HSPA8 (CORUM) [PMID 11101529]; ILF2 (CORUM) [PMID 11101529]; ISY1 (CORUM) [PMID 11991638]; LSM2 (CORUM) [PMID 11991638]; LSM3 (CORUM) [PMID 11991638]; MAGOH (CORUM) [PMID 11991638]; MTREX (CORUM) [PMID 11991638]; PABPC1 (CORUM) [PMID 11991638]; PLRG1 (CORUM) [PMID 11101529, 11991638]; PNN (CORUM) [PMID 11991638]; PPIE (CORUM) [PMID 11991638]; PPIL1 (CORUM) [PMID 11991638]; PPIL3 (CORUM) [PMID 11991638]; PPM1D (CORUM) [PMID 11101529]; PPP1CA (CORUM) [PMID 11101529]; PPWD1 (CORUM) [PMID 11991638].
RBMX is in a complex with PRKDC (CORUM) [PMID 11101529]; PRP4K (CORUM) [PMID 11991638]; PRPF19 (CORUM) [PMID 11101529, 11991638]; PRPF6 (CORUM) [PMID 11991638]; PRPF8 (CORUM) [PMID 11991638]; RALY (CORUM) [PMID 11991638]; RBM22 (CORUM) [PMID 11991638]; RBM8A (CORUM) [PMID 11991638]; SART1 (CORUM) [PMID 11991638]; SCAF8 (CORUM) [PMID 11101529]; SF3A1 (CORUM) [PMID 11991638]; SF3A2 (CORUM) [PMID 11991638]; SF3A3 (CORUM) [PMID 11991638]; SF3B1 (CORUM) [PMID 11101529, 11991638]; SF3B2 (CORUM) [PMID 11101529, 11991638]; SF3B3 (CORUM) [PMID 11991638]; SF3B4 (CORUM) [PMID 11101529]; SFI1 (CORUM) [PMID 11101529]; SFPQ (CORUM) [PMID 11101529]; SLU7 (CORUM) [PMID 11991638]; SNRNP200 (CORUM) [PMID 11991638]; SNRNP40 (CORUM) [PMID 11991638]; SNRPA (CORUM) [PMID 11101529]; SNRPA1 (CORUM) [PMID 11101529, 11991638]; SNRPB (CORUM) [PMID 11991638].
RBMX is in a complex with SNRPB2 (CORUM) [PMID 11991638]; SNRPD1 (CORUM) [PMID 11101529, 11991638]; SNRPD2 (CORUM) [PMID 11101529, 11991638]; SNRPD3 (CORUM) [PMID 11101529, 11991638]; SNRPE (CORUM) [PMID 11991638]; SNRPF (CORUM) [PMID 11991638]; SNRPG (CORUM) [PMID 11991638]; SNW1 (CORUM) [PMID 11991638]; SRRM1 (CORUM) [PMID 11101529, 11991638]; SRRM2 (CORUM) [PMID 11991638]; SRSF1 (CORUM) [PMID 11101529, 11991638]; SRSF2 (CORUM) [PMID 11101529]; SYF2 (CORUM) [PMID 11991638]; SYNCRIP (CORUM) [PMID 11991638]; TCF4 (CORUM) [PMID 11101529]; TFIP11 (CORUM) [PMID 11991638]; TOP2A (CORUM) [PMID 11101529]; U2AF1 (CORUM) [PMID 11991638]; WDR83 (CORUM) [PMID 11991638]; XAB2 (CORUM) [PMID 11991638]; ZCCHC8 (CORUM) [PMID 11991638].